# cell recognition

Organism: Gallus gallus
Source: Gene Ontology annotations
Aspect: biological process
Evidence codes: IBA biological aspect of ancestor; IEA electronic annotation

The process in which a cell in an organism interprets its surroundings.

Genes annotated directly (2):
- CADM1 (cell adhesion molecule 1): involved in, IBA; IEA
- CRTAM (cytotoxic and regulatory T-cell molecule): involved in, IBA; IEA

Further genes annotated to more specific terms (46):
A0A8V0XYT9 A0A8V0ZJ05 A0A8V0ZYU1 ADAM32 ADAM32L1 ADAM32L2 BSG CD81 CD9 CNTN4 CNTN6 COLEC12 CRTAC1 DSCAM EFNA5 EPHA3 EPHA4 EPHA5 EPHB2 EPHB3 FETUB GAP43 L1CAM LOC425470 MSN
NEXN NFASC NPTN PLXND1 PRF1 PRTG ROBO1 ROBO3 ROBO4 SCARB1 SEMA3A ST6GALNAC6 TMEM81 VDAC2 YWHAZ ZP1 ZP2 ZP3 ZP3L2 ZPBP1 ZPBP2

Identifier: GO:0008037
Synonyms: recognition of surroundings by cell
Parent terms: is a cellular process
Child terms with annotated genes: phagocytosis, recognition (3); neuron recognition (23); cell-cell recognition (20)
